Organism: Mus musculus
Source: CellMarker 2.0
Tissue: Bone marrow
Condition: normal

Marker genes (1):
- Fcnb (ficolin B): experiment (PMID 32859930)

Cell type: Granulocytopoietic cell, Bone marrow
Papers: A clustering-independent method for finding differentially expressed genes in single-cell transcriptome data. Nature communications 2020 (PMID 32859930)
